ARHGDIA
Homo sapiens, miEAA, NPInter mature

microRNAs (80):
- hsa-miR-103a-2-5p
- hsa-miR-1182
- hsa-miR-1193
- hsa-miR-124-3p
- hsa-miR-1271-5p
- hsa-miR-1285-3p
- hsa-miR-1286
- hsa-miR-133a-3p
- hsa-miR-133b
- hsa-miR-136-3p
- hsa-miR-149-3p
- hsa-miR-151a-3p
- hsa-miR-151b
- hsa-miR-15a-3p
- hsa-miR-15b-3p
- hsa-miR-15b-5p
- hsa-miR-16-1-3p
- hsa-miR-181a-3p
- hsa-miR-182-3p
- hsa-miR-183-3p
- hsa-miR-186-3p
- hsa-miR-18a-3p
- hsa-miR-195-3p
- hsa-miR-19b-1-5p
- hsa-miR-204-3p
- hsa-miR-205-5p
- hsa-miR-21-3p
- hsa-miR-211-3p
- hsa-miR-212-5p
- hsa-miR-214-5p
- hsa-miR-219a-1-3p
- hsa-miR-22-3p
- hsa-miR-223-3p
- hsa-miR-2277-3p
- hsa-miR-3064-3p
- hsa-miR-3126-3p
- hsa-miR-3151-5p
- hsa-miR-3164
- hsa-miR-3166
- hsa-miR-3175
- hsa-miR-3180-3p
- hsa-miR-3196
- hsa-miR-325
- hsa-miR-331-3p
- hsa-miR-339-5p
- hsa-miR-370-3p
- hsa-miR-375-3p
- hsa-miR-424-3p
- hsa-miR-424-5p
- hsa-miR-4254
- hsa-miR-4270
- hsa-miR-4291
- hsa-miR-431-5p
- hsa-miR-4316
- hsa-miR-432-3p
- hsa-miR-4325
- hsa-miR-4329
- hsa-miR-4500
- hsa-miR-483-3p
- hsa-miR-486-3p
- hsa-miR-490-3p
- hsa-miR-491-3p
- hsa-miR-493-5p
- hsa-miR-497-3p
- hsa-miR-503-3p
- hsa-miR-590-3p
- hsa-miR-608
- hsa-miR-612
- hsa-miR-623
- hsa-miR-6504-3p
- hsa-miR-6838-5p
- hsa-miR-744-3p
- hsa-miR-760
- hsa-miR-877-3p
- hsa-miR-9-3p
- hsa-miR-921
- hsa-miR-93-3p
- hsa-miR-939-5p
- hsa-miR-940
- hsa-miR-96-3p
